Liver_Lee08_20genes_OverExpressed
Homo sapiens, GeneSigDB

Table 1. Top 10 genes differentially expressed between hepatocellular carcinoma (HCC) and the matched noncancerous tissues; A. Gene list in the overexpressed HCC tissues

Tissue: Liver
Study organism: Human
Platform: Custom cDNA Array
Source paper: PMID 18281540, Table1a1

Genes (16):
ACAN, CSTB, DDIT4, EIF4B, FUS, GABBR1, GRAMD1C, NDFIP2, PRKAG1, PSMD6, PSORS1C1, RAN, SPAG7, SPARC, TUBB4A, UBFD1
